Organism: Homo sapiens
Source: Harmonizome dataset GO Cellular Component Annotations 2015
Set type: cellular component

Genes (19):
- ERCC3 (ERCC excision repair 3, TFIIH core complex helicase subunit)
- GTF2H3 (general transcription factor IIH subunit 3)
- HSPD1 (heat shock protein family D (Hsp60) member 1)
- GTF2H1 (general transcription factor IIH subunit 1)
- CDK9 (cyclin dependent kinase 9)
- CDK7 (cyclin dependent kinase 7)
- CCNH (cyclin H)
- ERCC5 (ERCC excision repair 5, endonuclease)
- GTF2H4 (general transcription factor IIH subunit 4)
- TAF7 (TATA-box binding protein associated factor 7)
- BRD4 (bromodomain containing 4)
- MMS19 (MMS19 cytosolic iron-sulfur assembly component)
- CCNT1 (cyclin T1)
- KDM5A (lysine demethylase 5A)
- SNW1 (SNW domain containing 1)
- ERCC2 (ERCC excision repair 2, TFIIH core complex helicase subunit)
- MNAT1 (MNAT1 component of CDK activating kinase)
- PUF60 (poly(U) binding splicing factor 60)
- HOXC10 (homeobox C10)

Set: carboxy-terminal domain protein kinase complex
A protein complex that phosphorylates amino acid residues of RNA polymerase II C-terminal domain repeats; phosphorylation occurs mainly on Ser2 and Ser5. (Gene Ontology, GO_0032806)
Link: http://amigo.geneontology.org/amigo/term/GO:0032806
